Organism: Homo sapiens
Source: DrugCentral

Targets (7):
- ADORA3 (adenosine A3 receptor): pKi 5.573; gpcr
- MAPK3 (mitogen-activated protein kinase 3): pIC50 5.501; kinase
- NR3C1 (nuclear receptor subfamily 3 group C member 1): pKi 7.638; nuclear hormone receptor
- PGR (progesterone receptor): agonist; mechanism of action; pIC50 7.664; nuclear hormone receptor
- SERPINA6 (serpin family A member 6): pKi 7.74; secreted
- SHBG (sex hormone binding globulin): pKd 7; secreted
- SLC6A3 (solute carrier family 6 member 3): pKi 5.261; transporter

Compound: hydroxyprogesterone caproate
